Gene list: spindle (GO:0005819)
Species: Caenorhabditis elegans
Database: WormEnrichr library GO Cellular Component GeneRIF
Set type: genes linked to the term through PubMed papers that mention both

Genes (51):
air-1, apr-1, aspm-1, bmk-1, bub-1, bub-3, cdk-11.1, cdk-11.2, chc-1, cls-1, cyb-3, cyk-4, cyl-1, dhc-1, dnc-1, fzy-1, gei-17, gpr-1, gpr-2, klp-15, klp-16, klp-18, klp-19, klp-7, lat-1,
let-99, lin-41, lin-5, mdf-1, mdf-2, mei-1, mei-2, ndc-80, oma-1, oma-2, ostd-1, par-1, par-4, par-5, pch-2, plk-1, ppfr-1, ran-1, san-1, sdn-1, sep-1, ska-1, spd-1, zen-4, zyg-1,
zyg-11
